retinitis pigmentosa 57
Homo sapiens, GenCC gene-disease validity submissions

Identifier: MONDO:0013315

Genes (1):
- PDE6G (phosphodiesterase 6G): moderate (autosomal recessive, Ambry Genetics); strong (autosomal recessive, Labcorp Genetics (formerly Invitae)) PMID:8638127 PMID:20655036; definitive (autosomal recessive, G2P) PMID:20655036; moderate (autosomal recessive, PanelApp Australia) PMID:20655036
